# Thyroid cancer anaplastic

Organism: Homo sapiens
Source: Enrichr library Rare Diseases AutoRIF ARCHS4 Predictions
Set type: genes associated with a disease
Resource: https://amp.pharm.mssm.edu/geneshot/

Genes (200):
ABCC1, ABL1, ACIN1, ACTN4, ACTR2, ADAR, AKT1, AKT1S1, ALYREF, ANAPC2, ANKRD52, APH1A, ARHGEF11, ARHGEF2, ATP13A3, ATXN2L, ATXN7L3, B4GALT5, BAG6, BCL3, BLTP2, CALR, CANT1, CAPNS1, CARM1,
CCAR2, CCDC71, CENPB, CERS2, CHMP4B, CHPF2, CLUH, CMTR1, CNOT1, CNOT3, CPSF7, DAZAP1, DCAF15, DDX54, DHX37, DHX38, DIAPH1, DLST, DNM2, DOT1L, EEF2, EHD1, EIF3B, EIF4G1, EIF4H,
ELF4, ERF, ETF1, FAM120A, FBRS, FBXL19, FLII, FLNA, FURIN, GAK, GANAB, GATAD2A, GCN1, GNB2, GRN, GTF3C1, HCFC1, HDGF, HDLBP, HIRA, HNRNPL, HNRNPUL1, HUWE1, IER3, IGF2R,
ILF3, INCENP, INF2, INPPL1, INTS1, IPO7, IRAK1, ISY1-RAB43, KDM5C, KHNYN, KHSRP, KIFC1, KLF16, LAMP1, LASP1, LMNA, LMNB1, LMNB2, LRRC59, MAFG, MAN2B1, MAPKAP1, MAPKAPK2, MGAT1, MGAT4B,
MLEC, MOGS, MTA2, MYBBP1A, MYH9, MYO9B, NACC1, NCAPD2, NECTIN2, NELFB, NFKB2, NIBAN2, NOP9, NUCB1, NUP153, NUP205, OGFR, P4HB, PACSIN2, PBX2, PCNX3, PES1, PHRF1, PI4K2B, PIEZO1,
PIM3, PIP5K1A, PKM, PLCB3, POM121, PPIF, PPP6R1, PRKCSH, PRPF19, PRPF8, PRRC2A, PSMD3, PTBP1, PTPN1, RAB35, RAB5C, RAD23B, RAPGEF1, RAVER1, RCC2, RELB, REXO1, RRBP1, SART1, SBNO2,
SCAF1, SDF4, SEC16A, SEC61A1, SENP3, SEPTIN9, SLC1A5, SLC39A7, SLC4A2, SLC7A1, SMARCD2, SMG5, SNX9, SP1, SRRT, STK24, STRN4, SUPT6H, SURF4, SZRD1, TAF15, TAOK2, TATDN2, TFE3, TICAM1,
TKT, TLN1, TNIP1, TPD52L2, TPM4, TPX2, TRAF7, TRAPPC10, TRIM25, TRIM28, TRIP10, TRIP12, TRRAP, U2AF2, UBE2Z, UBP1, UBTF, UPF1, VCP, WDR1, XAB2, YBX1, YKT6, ZC3H12A, ZDHHC5
